# miR-274-5p

Organism: Drosophila melanogaster
Source: TargetScan Fly 7.2
Method: predicted from conserved seed matches in 3' UTRs; 8mer sites are usually the strongest, then 7mer-m8 and 7mer-A1

Predicted targets whose best site is 7mer-a1 (88):
spas CG1265 CG6770 fne Dsp1 trv T48 CG12012 lms PpD3 aqz Galphas cv-c CG7368 shep dtn CG5800 orion Crtc tal-3A bnl CG2321 Dro CG17167 tal-AA
Ide CG4374 ZIPIC CG31206 Vps4 CG1544 Suv3 Asap Fgop2 B4 Ten-a Mcr hppy Tsr1 CG6321 hth SppL CG15803 CG5742 Csgalnact CG13144 CG8668 CG16711 isoQC CG15465
CG10324 Gasp oc mats CG32428 NAT1 Usf Src64B CG7031 CG8547 CG10916 tal-2A CG15923 Hil CG3544 mgl Fife PGRP-LB Rdl Osi7 roq CG13721 CG15747 Pbgs sqd
tal-1A bab1 CG31468 stau cnir Rpp25 CG3788 orb2 Axn CG32720 beta-PheRS CG11147 CG43954

Predicted targets whose best site is 7mer-m8 (46):
- anchor (anchor)
- aPKC (atypical protein kinase C)
- ari-1 (ariadne 1)
- bru1 (bruno 1)
- Cbl (Cbl proto-oncogene)
- CG11777 (uncharacterized protein)
- CG12096 (uncharacterized protein)
- CG12942 (uncharacterized protein)
- CG13272 (uncharacterized protein)
- CG1513 (uncharacterized protein)
- CG2841 (uncharacterized protein)
- CG31688 (uncharacterized protein)
- CG32700 (uncharacterized protein)
- CG42245 (uncharacterized protein)
- CG42637 (uncharacterized protein)
- CG43231 (uncharacterized protein)
- CG4928 (uncharacterized protein)
- CG7639 (uncharacterized protein)
- Fas1 (Fasciclin 1)
- fbl (fumble)
- FBXO11 (F-box protein 11)
- Fhos (Formin homology 2 domain containing)
- Gfrl (Glial cell line-derived neurotrophic family receptor-like)
- Gyc76C (Guanylyl cyclase at 76C)
- Gyf (Gigyf)
- Icmt (Isoprenylcysteine carboxyl methyltransferase)
- jeb (jelly belly)
- kmr (kramer)
- knk (knickkopf)
- knrl (knirps-like)
- Ktl (Kctd12-like)
- lectin-28C (lectin-28C)
- Meltrin (meltrin)
- mura (murashka)
- ND-30 (NADH dehydrogenase (ubiquinone) 30 kDa subunit)
- Nos (Nitric oxide synthase)
- Octalpha2R (alpha2-adrenergic-like octopamine receptor)
- para (paralytic)
- Pgant9 (Polypeptide N-Acetylgalactosaminyltransferase 9)
- plum (plum)
- RhoGAP5A (Rho GTPase activating protein at 5A)
- rudhira (rudhira)
- S (Star)
- sd (scalloped)
- Sec24AB (Secretory 24AB)
- slif (slimfast)

Predicted targets whose best site is 8mer (39):
Gdh Nulp1 Pp1-87B Pde8 CG31808 axo CG15822 CG14853 clu mtgo CG42674 CG5214 Dok Gcn2 nito CG9705 CG11436 Sam-S Ugt316A1 CG6791 CG13893 Nop10 Prat Glut4EF CG2246
CG13293 emp CG4658 Evi5 Psa pigs ex NKAIN CG7872 GramD1B wts CG32235 Eip75B CG10195
